regulation of sarcomere organization
Homo sapiens, miEAA, miRPathDB GO Biological process mature

microRNAs (1):
- hsa-miR-499a-3p
